Organism: Bos taurus
Source: Gene Ontology annotations
Aspect: biological process
Evidence codes: IBA biological aspect of ancestor; IEA electronic annotation; IMP mutant phenotype

Genes annotated directly (5):
- GH1 (growth hormone 1): involved in, IMP (happens during lactation) PMID:2143511
- SERPINE1 (serpin family E member 1): involved in, IBA
- SERPINE2 (serpin family E member 2): involved in, IEA
- SERPINF2 (serpin family F member 2): involved in, IEA
- THBS1 (thrombospondin 1): involved in, IEA

GO term: negative regulation of plasminogen activation
Any process that decreases the rate, frequency or extent of plasminogen activation. Plasminogen activation is the process in which plasminogen is processed to plasmin.
Identifier: GO:0010757
Parent terms: is a regulation of plasminogen activation; is a negative regulation of protein processing
Regulates: negatively regulates plasminogen activation
